GO term: cellular response to tumor cell
Species: Danio rerio
Database: Gene Ontology annotations
Description: Any process that results in a change in state or activity of a cell (in terms of movement, secretion, enzyme production, gene expression, etc.) as a result of a stimulus from a tumor cell.
Identifier: GO:0071228
Parent terms: is a response to tumor cell; is a cellular response to biotic stimulus
Aspect: biological process
Evidence codes: IEA electronic annotation

Genes annotated directly (1):
- notch2 (notch receptor 2): involved in, IEA
